# positive regulation of intrinsic apoptotic signaling pathway in response to DNA damage by p53 class mediator

Organism: Macaca mulatta
Source: Gene Ontology annotations
Aspect: biological process
Evidence codes: IEA electronic annotation

Any process that activates or increases the frequency, rate or extent of intrinsic apoptotic signaling pathway in response to DNA damage by p53 class mediator.

Genes annotated directly (1):
- RPL26 (ribosomal protein L26): involved in, IEA

Identifier: GO:1902167
Synonyms: up regulation of intrinsic apoptotic signaling pathway in response to DNA damage by p53 class mediator; up-regulation of intrinsic apoptotic signaling pathway in response to DNA damage by p53 class mediator; upregulation of intrinsic apoptotic signaling pathway in response to DNA damage by p53 class mediator
Parent terms: is a regulation of intrinsic apoptotic signaling pathway in response to DNA damage by p53 class mediator; is a positive regulation of intrinsic apoptotic signaling pathway in response to DNA damage; is a positive regulation of intrinsic apoptotic signaling pathway by p53 class mediator
Regulates: positively regulates intrinsic apoptotic signaling pathway in response to DNA damage by p53 class mediator
